chromosome, telomeric region
Homo sapiens, Harmonizome dataset COMPARTMENTS Curated Protein Localization Evidence Scores

The terminal region of a linear chromosome that includes the telomeric DNA repeats and associated proteins. (Gene Ontology, GO_0000781)

Set type: cellular component
Association: protein-cellular component associations by integrating evidence from manual literature curation
Measurement: association by literature curation

Genes (46):
- ERCC1 (ERCC excision repair 1, endonuclease non-catalytic subunit)
- TNKS (tankyrase)
- CNOT12 (CCR4-NOT transcription complex subunit 12)
- RAD51D (RAD51 paralog D)
- TERT (telomerase reverse transcriptase)
- SIRT6 (sirtuin 6)
- TERF2 (telomeric repeat binding factor 2)
- TERF1 (telomeric repeat binding factor 1)
- POT1 (protection of telomeres 1)
- RAD50 (RAD50 double strand break repair protein)
- DCLRE1B (DNA cross-link repair 1B)
- TERF2IP (TERF2 interacting protein)
- ERCC4 (ERCC excision repair 4, endonuclease catalytic subunit)
- TEP1 (telomerase associated protein 1)
- SMC6 (structural maintenance of chromosomes 6)
- RIF1 (replication timing regulatory factor 1)
- SMC5 (structural maintenance of chromosomes 5)
- LRWD1 (leucine rich repeats and WD repeat domain containing 1)
- PINX1 (PIN2 (TERF1) interacting telomerase inhibitor 1)
- CTC1 (CST telomere replication complex component 1)
- ATRX (ATRX chromatin remodeler)
- NSMCE2 (NSE2 SUMO ligase component of SMC5/6 complex)
- STN1 (STN1 subunit of CST complex)
- TINF2 (TERF1 interacting nuclear factor 2)
- RNF8 (ring finger protein 8)
- TERB1 (telomere repeat binding bouquet formation protein 1)
- NBN (nibrin)
- PTGES3 (prostaglandin E synthase 3)
- ZSCAN4 (zinc finger and SCAN domain containing 4)
- KASH5 (KASH domain containing 5)
- XRCC6 (X-ray repair cross complementing 6)
- PURA (purine rich element binding protein A)
- XRCC5 (X-ray repair cross complementing 5)
- PIF1 (PIF1 5'-to-3' DNA helicase)
- ACD (ACD shelterin complex subunit and telomerase recruitment factor)
- NSMCE3 (NSE3 component of SMC5/6 complex)
- NSMCE4A (NSE4A component of SMC5/6 complex)
- TELO2 (telomere maintenance 2)
- DHX36 (DEAH-box helicase 36)
- TNKS2 (tankyrase 2)
- NSMCE1 (NSE1 component of SMC5/6 complex)
- SMG6 (SMG6 nonsense mediated mRNA decay factor)
- DMC1 (DNA meiotic recombinase 1)
- SPO11 (SPO11 initiator of meiotic double strand breaks)
- SUN2 (Sad1 and UNC84 domain containing 2)
- CDK2 (cyclin dependent kinase 2)
